# Andersen-Tawil syndrome

Organism: Drosophila melanogaster
Source: Alliance of Genome Resources disease annotations
Evidence codes: IEA electronic annotation

A long QT syndrome that has material basis in autosomal dominant inheritance of a mutation in the KCNJ2 gene which disrupts the rhythm of the heart's lower chambers (ventricular arrhythmia) and results in an unusually small lower jaw (micrognathia), low-set ears, and an abnormal curvature of the fingers called clinodactyly.

Associated genes (2):
- Irk1 (Inwardly rectifying potassium channel 1): implicated via orthology, IEA based on KCNJ2 (Hsa)
- Irk2 (Inwardly rectifying potassium channel 2): implicated via orthology, IEA based on KCNJ2 (Hsa)

Identifier: DOID:0050434
Synonyms: Andersen cardiodysrhythmic periodic paralysis; Andersen cardiodysrythmic periodic paralysis; Andersen syndrome; ATS; long QT syndrome 7; LQT7
Parent terms: is a autosomal dominant disease; is a long QT syndrome
